Compound: MEFENAMIC ACID
Species: Homo sapiens
Database: Probes & Drugs

Targets (27):
- ABCB11 (ATP binding cassette subfamily B member 11): biochemical pActivity 4.24
- ACHE (acetylcholinesterase (Yt blood group)): biochemical pActivity 5.21
- AKR1B1 (aldo-keto reductase family 1 member B): biochemical pActivity 4.11
- AKR1B10 (aldo-keto reductase family 1 member B10): biochemical pActivity 5.8
- AKR1C1 (aldo-keto reductase family 1 member C1): biochemical pActivity 5.75
- AKR1C2 (aldo-keto reductase family 1 member C2): biochemical pActivity 5.91
- AKR1C3 (aldo-keto reductase family 1 member C3): biochemical pActivity 6.38
- CHRM1 (cholinergic receptor muscarinic 1): cellular pActivity 4.68
- CYP1A2 (cytochrome P450 family 1 subfamily A member 2): biochemical pActivity 5.3
- CYP2C9 (cytochrome P450 family 2 subfamily C member 9): biochemical pActivity 5.1
- CYP3A4 (cytochrome P450 family 3 subfamily A member 4): biochemical pActivity 4.95
- DHFR (dihydrofolate reductase): biochemical pActivity 4.14
- HIF1A (hypoxia inducible factor 1 subunit alpha): biochemical pActivity 5.0
- KCNMA1 (potassium calcium-activated channel subfamily M alpha 1): activator; biochemical pActivity 4.0
- KCNQ1 (potassium voltage-gated channel subfamily Q member 1): activator
- KMT2A (lysine methyltransferase 2A): biochemical pActivity 4.45
- LMNA (lamin A/C): biochemical pActivity 4.95
- MEN1 (menin 1): biochemical pActivity 4.45
- MPO (myeloperoxidase): biochemical pActivity 5.84
- NAPRT (nicotinate phosphoribosyltransferase): biochemical pActivity 10.3
- NLRP3 (NLR family pyrin domain containing 3): biochemical pActivity 4.6
- PTGS1 (prostaglandin-endoperoxide synthase 1): inhibitor; biochemical pActivity 4.6; cellular pActivity 6.94
- PTGS2 (prostaglandin-endoperoxide synthase 2): inhibitor; biochemical pActivity 5.54; cellular pActivity 6.22
- RORC (RAR related orphan receptor C): biochemical pActivity 4.45
- TDP1 (tyrosyl-DNA phosphodiesterase 1): biochemical pActivity 7.95
- TRPA1 (transient receptor potential cation channel subfamily A member 1): cellular pActivity 4.78
- TRPM3 (transient receptor potential cation channel subfamily M member 3): blocker
